microRNA set: response to Gram-positive bacterium (GO:0140459)
Species: Mus musculus
Database: miEAA, GO Annotations indirect mature

microRNAs (4):
- mmu-miR-155-5p
- mmu-miR-223-3p
- mmu-miR-376b-3p
- mmu-miR-5101
